# GO0090181 regulation of cholesterol metabolic process

Organism: Mus musculus
Source: miEAA, miRWalk GO mature

microRNAs (2):
- mmu-miR-124-3p
- mmu-miR-190a-5p
